# Dtl

Organism: Mus musculus
Source: miEAA, miRTarBase mature

microRNAs (3):
- mmu-miR-34b-5p
- mmu-miR-539-5p
- mmu-miR-706
